Organism: Xenopus laevis
Source: Gene Ontology annotations
Aspect: cellular component
Evidence codes: IEA electronic annotation

Genes annotated directly: located in, IEA (8):
- abcc5.L (ATP binding cassette subfamily C member 5 L homeolog)
- hs3st1.L (heparan sulfate-glucosamine 3-sulfotransferase 1 L homeolog)
- hs3st1.S (heparan sulfate-glucosamine 3-sulfotransferase 1 S homeolog)
- hs3st1l.L (heparan sulfate-glucosamine 3-sulfotransferase 1 like L homeolog)
- hs3st1l.S (heparan sulfate-glucosamine 3-sulfotransferase 1 like S homeolog)
- hspg2.L (heparan sulfate proteoglycan 2 L homeolog)
- sdf4.L (stromal cell derived factor 4 L homeolog)
- sdf4.S (stromal cell derived factor 4 S homeolog)

GO term: Golgi lumen
The volume enclosed by the membranes of any cisterna or subcompartment of the Golgi apparatus, including the cis- and trans-Golgi networks.
Identifier: GO:0005796
Synonyms: Golgi apparatus lumen
Parent terms: is a intracellular organelle lumen; part of Golgi apparatus
